regulation of vesicle size
Dictyostelium discoideum, Gene Ontology annotations

Any process that modulates the size of a vesicle.

Identifier: GO:0097494
Parent terms: is a regulation of cellular component size
Child terms with annotated genes: regulation of post-lysosomal vacuole size (4)
Aspect: biological process
Evidence codes: IMP mutant phenotype

Genes annotated directly (1):
- lvsB (BEACH domain-containing protein): involved in, IMP PMID:25086066

Further genes annotated to more specific terms (4):
cpnA, DDB_G0288147, dymA, myoB
